Organism: Homo sapiens
Source: miEAA, miRTarBase mature

microRNAs (3):
- hsa-miR-132-3p
- hsa-miR-192-5p
- hsa-miR-215-5p

microRNA set: NBN
